Organism: Rattus norvegicus
Source: Rat Genome Database disease ontology annotations
Evidence codes: ISO sequence orthology

Genes annotated directly (1):
- Fam20a (FAM20A, golgi associated secretory pathway pseudokinase): ISO from OMIM; ISO from ClinVar PMID:21549343

Disease: amelogenesis imperfecta type 1G
An amelogenesis imperfecta that has material basis in homozygous or compound heterozygous mutation in the FAM20A gene on chromosome 17q24.
Identifier: DOID:0110066
Synonyms: absent enamel, nephrocalcinosis and apparently normal calcium metabolism; AI1G; AIGFS; amelogenesis imperfecta and gingival fibromatosis syndrome; amelogenesis imperfecta, hypoplastic, with nephrocalcinosis; amelogenesis imperfecta-nephrocalcinosis
Parent terms: is a autosomal recessive disease; is a nephrocalcinosis; is a amelogenesis imperfecta
